Organism: Rattus norvegicus
Source: Gene Ontology annotations
Aspect: biological process
Evidence codes: IEA electronic annotation; ISO sequence orthology

Genes annotated directly (1):
- Bnip1 (BCL2 interacting protein 1): involved in, IEA; ISO

GO term: apoptotic process in response to mitochondrial fragmentation
Any apoptotic process that occurs as a result of mitochondrial fragmentation.
Identifier: GO:0140208
Synonyms: apoptosis in response to mitochondrial fragmentation
Parent terms: is a apoptotic process
